Organism: Homo sapiens
Source: Harmonizome dataset ENCODE Transcription Factor Binding Site Profiles (part 1 of 2)
Set type: transcription factor binding site profile
Association: gene-transcription factor binding site profile associations by binding of transcription factor near transcription start site of gene in cell line
Measurement: transcription factor DNA-binding by ChIP-seq

Genes (4493):
CLDN12 RPL39 H1-5 STXBP6 PFKFB4 OGT SNAR-D PURG CDK11A YAE1 CCDC121 CDC42EP1 PIKFYVE RPS6KC1 POLR1F LOC642846 ITFG1 ZNF429 SERINC5 EIF4H ATAD2B TRIM25 UCKL1 VMP1 PDIA4
CXCL3 COQ4 PRDX1 RUSF1 POLR3D HIGD2B C22orf46P SUGT1 ESCO1 TPK1 MPLKIP PRRG2 C9orf85 GRIPAP1 TLN1 RNF44 CHEK1 TMEM131L PMS2P5 TRIM24 GNG5 CDC42BPA QSER1 DCP1A AK2
TRPM7 SDHC MYL6 SNF8 SNORD58C CA1 CKAP5 CCNI SETDB2 AQP8 UBE2I HSPG2 C15orf40 ECI2 MIR550A3 SPATS2 MMAA SNAR-B1 SDCBP GTF2H2B SAFB2 HP1BP3 TM2D3 NCLN CD69
LOC100506804 FSAF1 JADE1 FAM78A CRYZL1 LINC00596 MICALL2 ZNF431 ZKSCAN8 GET4 WASHC2C AAK1 MDH2 HBB AP4S1 G3BP2 GYS1 DNAAF19 PCCB POGK MARCKSL1 TMEM129 ING1 DSN1 FKBP2
KRT3 PIGK CDC27 H2AC6 ZNF271P SDHAP1 UNK HSDL2 NCAPD2 RSL24D1 KAT6B CAHM OR4F3 BAG3 EIF5B PPP1R12A AFG1L MIR4453 EPM2AIP1 NME1-NME2 TCP1 ARL15 ECD H3-3A MFSD11
HNRNPUL2 KLC1 KRTCAP3 AAAS HSPA8 UIMC1 SARS1 SNUPN NARF SRSF1 VPS26C RAD54L RANGAP1 FABP5P3 DRC9 CLHC1 SF3B3 EIF3A HTT PHKA2 IRAG1-AS1 CPSF6 ANKRD11 AIDA NUP155
ITSN1 ITPR1 URB1 SRPRA MIR3193 UTP11 MCM3AP FTH1 SPECC1 RPS8 SNHG3 PFKFB1 UQCRH CARF FYRD1 FRG1BP PPP3CB AFF4 RAB3GAP1 ZFP36L2 SLC4A1 ADCK1 SLC25A40 RHCE SNAR-C4
EPHB4 ZNF326 KLHDC8B MAP1LC3B SNAR-A11 UBE2L3 WDR11 UBAP1 SNORD49B BOLA3-DT ZNF707 CEBPE LOC652276 ZNF571 ORAI3 HPD FUCA2 TMEM183BP PPP3R1 BTBD19 TRNAU1AP RACK1 CAB39L GGA2 TTC13
OGFOD2 HSD17B11 IARS1 MRPL55 ZZEF1 GOT1 CLCC1 OPA1 CMC1 RSRC2 DDX50 DCPS ADAM8 KLHL27 MMP19 QSOX1 MFSD2B BUD23 GPX4 STMP1 METTL13 NEMF SNHG12 FBXW8 ZBED8L
UTP23 HARS1 MAS1 PANX2 KDM1A AZIN1 FAM3C OR1I1 SPPL2B CACYBP HSPB2-C11orf52 UBR4 CCDC85B DSTYK HERC4 R3HCC1 RPS23 NAB2 UCK2 CHCHD2 PRMT1 TMEM14B LOC728752 YPEL4 DDB1
BCL2L2-PABPN1 DHRS12 TBC1D13 H4C3 SLC7A5 MIR1181 NOLC1 CCT3 CMPK2 SNRPA1 ITM2A MTF1 MIB2 SLC38A10 OARD1 HOXB9 TMEM18 SLC71A1 ENOPH1 NPM1 SEMA4B ERI1 PSMD8 RPL21P28 KMT2C
SLEAR SNORA80B MITD1 EIF4B ZNF343 COIL AGK TTPAL LCOR GCFC2 RBM3 GABPB2 RBM12B-AS1 HFM1 PROSER2 TOMM20 EIF2S2 CCNB1 EPS15 H2BC18 SRCAP ATP13A1 TRIM58 BYSL FRA10AC1
FAM219B ESPNP RPL5 IFT80 ARHGAP40 GUSBP3 MIR636 PEX6 WASH7P NAF1 RCC1L MYNN LETMD1 EME1 GPBP1 SEC61G STARD9 SLC5A6 H3C2 NKTR STAM2 AHI1 ING3 IGF2BP3 PSMB7
DHCR24 DNAJC2 EPB41L4A-AS1 TBL2 SAT2 NUFIP1 RPS27A CASP6 FAM162B MTR APOC1 LINC00115 LOC153684 SFPQ RDX MIR1284 RNU12 OR4F29 TMSB10 SEC24C TCAIM RPL12 ATP6V1A PON2 MIR4256
ZNF248 PRSS16 H4C14 RPL37A NCAPH2 ARL14EP MAN1A1 ZDHHC6 SHARPIN MIR3913-1 SNRPG MIR4515 ANKRD13C-DT CRKL METTL1 RPA2 PAIP1 KDM2B NSUN5 XTBD1 HTR5A MAPKAPK5-AS1 DNAJB14 TIMM8B SPDEF
CBX4 NIP7 MAPDA GTF2H2C ZSCAN22 ATF6 PFKM ABCF2 HBP1 RNF40 HNRNPAB NFYA C2orf76 C19orf48P CDKL1 HINT1 ABCF3 FAM53C MIR20A KIF2C NUP205 PSPH STYXL1 COX8A STIP1
CDC7 ZSCAN31 BIRC6 PTP4A1 PRKAR1B SNORA25 TRMT11 OIP5 RPS6 PDF MNAT1 TSG101 BANP SLAIN2 NASP SOCS2 PACRGL GPN2 SACK1A PMPCA TSEN15 CENPN FBXL19 TRIM65 GP1BB
PDZD8 COQ5 PHKB HNMT LMBR1 LOC100507634 GRK6 GGA1 CTSH CCDC43 ZNF148 SNAPC5 TCEANC2 MIR1207 DEGS1 DYNLT2 ARL4A SNORD59A ANKRD36 CLCN7 GOLGA2 HSPBP1 TOR1AIP2 TADA3 CELF3
TRAPPC8 ARPC1A PYCR2 STX18 HEXA-AS1 MAT2A SLC71A2 CZIB KICS2 SLC7A5P1 MIR4706 DNAAF2 SARS2 MAF1 CCDC78 APRT TIMM17A PPP1R8 USP8 SCRIB CATSPER2P1 SNORD36B SNAP23 NAP1L4 ABHD11
GINS3 STRADA TRMT6 TPRG1L CLNS1A TAF8 HEPH WASH2P ABITRAM MRGPRE SRSF2 CSDE1 TM2D1 ERI2 CSNK1A1 MYORG TSTD2 CYRIB NMNAT1 TMEM238 SHC1 TNFRSF19 DRAM1 CRADD AFG3L1P
RPS13 SMCHD1 FBXL13 PPP6R3 USO1 ACTR3 AMDHD2 SPAG17 ASH1L DNAJC27-AS1 PIAS2 DNAJC7 TYMSOS SIRT4 PDCD2L PTPN11 TIPARP-AS1 DCLRE1C EHD1 GARS1 TYK2 H1-10 BAG2 KCTD5 ZAP70
CLK1 TMEM87B TMC8 IMMT UBFD1 H1-0 TYW1 TMEM191A PPBP ENY2 SP3 ANP32E BNIP2 PSME3 NUP37 TOP3A MIR4729 NOL9 ASCC1 ETFA RPL39L EPN1 RAE1 CASS4 SLC2A1
POLDIP3 IMP3 PDCD6 NUDT4 DIP2A EIF5A SH3BGRL3 FAM117A ZNF92 NT5M TRAPPC3 TOB2P1 MEF2D BDP1 ZBTB2 ACP2 DRG1 MIR3917 GMPS TM4SF19-DYNLT2B ARRB1 CENPBD1P AMFR DBNL AKAP9
WNK4 EGFL7 ZNF680 NOM1 FAF1 SF3B6 TNFSF9 RDH10 GFER GUCD1 SPHK2 TGS1 RNF187 UBE2G2 LOC100630918 HNRNPF GPBP1L1 SLC45A3 ATP6V0A2 PLXDC1 F11R CTDNEP1 CCT4 CMTR1 MIR141
SLC39A8 PARP2 CSKMT MGST2 METTL9 CRYAB CCNL2 SNAR-A14 HNRNPLL RBM25 ANKS1A H3C15 KCTD20 ETV1 TIAL1 LIN9 MOB4 MIR623 FASTK NME3 MIR4461 C17orf75 ALG5 GRWD1 ARF4
NABP1 C4orf46 RAB33A LINC00221 FDXACB1 INTS14 ZC3HAV1 SLC35E1 REXO4 EZH2 CHRM1 MIR550B1 PTBP1 ORC1 LOC100506746 C20orf203 EIF2AK1 ST7-OT4 ASB15 PDS5A MIR4435-1 AARS2 MIR3913-2 MRPL40 LRBA
ART4 NAPA CARNMT1 NACA TEX14 CCRL2 RBX1 NDUFA7 MYL12A TOP3B SNAR-A9 PLEKHG2 SETD3 CNOT2 RFT1 KMT5C MYO9A KRCC1 ELOVL1 LMLN C14orf119 LRRC59 SNHG32 DCTN5 CLN8
PIGT COPS4 THOC6 LOC148413 SNORD43 ZNF622 SLC16A1 SEPTIN2 MIR194-1 SKA1 PIGC SNORD54 MIR17HG EXO1 ZNF616 ZNF138 ZNF408 SGPP1 HTRA2 LOC100133091 ELP3 COMMD3 ZNF33B LOC100132741 ZNF253
SNAR-A12 REX1BD PAN3-AS1 RPS14 ASPSCR1 PRKAB1 UGCG STAG3L2 RABGAP1L RPS7 TATDN1 DENND4A ZNF747 SNAR-C3 KIAA0586 SLC2A13 MIR3124 LOC647323 YTHDF2 MRPS12 RB1CC1 BOLA2B THAP1 LCORL SNORD16
KDM4A C5orf34 FBXO31 RELT NDC1 ANAPC16 ARL6IP6 TMEM167B ATXN2L LOC100128164 CBLL1 MRPL45P2 SACK1E OR51B5 VPS25 CDC73 STOML2 PXMP2 SMIM14 UQCRC2 DDX19A USP24 VWDE MDP1 H2AC4
CELA3A P4HB PGC CBX3 MEIS1 WDR4 LMF2 STMN1 LMNB1 PLK4 RPN2 CD8A CHMP4C SLC33A2 SAR1B SNORD45A NUDT15 HEXA RBM18 CBFA2T3 MAP2K7 TNPO3 TKFC ARHGEF12 TMEM41B
SPRED1 NUP107 H2BC14 TNIP2 PURB PCNA-AS1 CEP85L LZTR1 C12orf57 GALNT11 MTCH2 MROH8 UBA3 SNORD28 RPL13AP5 DHX29 SNORD12B CALM2 SLC25A37 H3C10 RPL35 TEC CUL3 MKNK2 BUD31
ARHGAP1 HCFC1 ELAC2 CASP9 MIB1 SNORA17B NDUFA13 BTG2 LACTB2 HSPB1 ZFP91-CNTF CMTM6 GTPBP2 SRRM2 CHCHD5 UBC SNORD57 RGL3 RAB34 LOC100289495 ZNF34 PSMA4 ATF4 CSTF2T FBXO42
MRPS33 SUV39H1 IFT140 ARID4B LIPC IL9R ELP5 MIR25 APOLD1 CD2AP DUS1L HNRNPUL2-BSCL2 PRDX5 MATCAP1 EPDR1 XPO6 TYW1B SLC25A3 RPS11 SPPL3 RNF4 DUS2 MIR191 MIR21 SAV1
PRPF38A RIMBP3C SLX1B DPY19L3 NDUFAF3 CTCFL CEP192 NME6 ZNF740 MYO18A PSMB2 FKBP14 NFATC3 ACSS2 TSLIG1 WASHC5 GAB3 C1RL-AS1 RPL31 ARL8B IL6R CDH17 NSFL1C UBR5 NUS1
SMG8 ANP32B CCDC142 STXBP3 MRPL50 MRPL13 PMF1 SMARCAD1 SNAR-A4 TRAPPC9 NMRAL1 ACOT8 KANSL1L TMEM191C SNORD38A RALA PLXNB3 TRA2B SREBF1 ZNHIT2 ADAR RGL2 INO80E PANK3 NAPRT
CENPO RPS29 TEX264 CCDC88A ARPC5L HDHD2 GUSB SLC25A53 CDKN2AIP SNORA9 CPQ CDC37 CD59 SHISA7 ARHGAP4 GOLGA4 SNAP47 TIMM44 PDIA3 RPL8 MIR4734 AHCYL2 CHD9 MZT2A GDI2
DNAJB1 EXOSC3 PRKDC REEP5 MTREX CREM PLEKHJ1 EXOSC9 MIR4435-2 ACOT13 PCGF5 CHPT1 ZNFX1 VASP MRPS14 TARS2 ENSA METTL21A SNORD48 BRF2 DNAJB2 ATP5MC2 DLX1 PNMT MED8
EMC3 DUSP1 PHF19 DDIAS TBC1D5 PRDM15 TEAD4 POLB TRMT61B CISH RAB14 DDX11L2 TMEM116 RPL7 FLJ36000 NSD2 ZNF767P UQCRQ ADAM17 THUMPD3 BMPR1A LOC391322 EXOC8 OAT MIDEAS
PTRH2 METTL6 GOLGB1 NCBP2 LOC100132352 SMN1 MAPK8IP3 CLCN3 MIR484 ZNF250 TFCP2 ZHX1-C8orf76 RAD51C ZNF721 IPPK ZMYND8 CDC50A EIF1 STAG3L3 PDSS2 ZCCHC7 LTV1 SCAF11 FUS ZNF687
ALKBH7 BCL2L13 RC3H2 ZNF282 SYNRG MNT TPI1 HSD17B4 FOXRED1 PRPF40A OLMALINC LZIC ARPC4-TTLL3 CRYZ RPRD2 KLHL12 INTS6L H2BC11 PSMB4 XRCC2 RPL27 IPO9 GIN1 PSMC3IP PPARD
FUT2BP SLC2A3 FAF2 TFAM EPOR BBS5 FBXO4 PITX1 INO80C MEIS2 MIR4690 ZNF641 H3-3B RTEL1 DAB2 KCNRG ARRDC4 LOC100507373 HNRNPD MED4 LENG8 KCNH2 CFAP97 MRPS30 CHMP3
CRCP SERPINB1 SCFD2 TTC32 WDR48 RD3 SCAF1 ENTR1 ALG13 ISG20L2 INTS4 MTRNR2L6 TMED1 S100Z JUND CYB5B PPP6R1 RILP C8orf82 POLE CPOX LINC01816 LOC100507053 NAGK COG1
NUP62 LOC441242 SNORA84 CD164 TMEM101 ANKRD17 CREBZF ATF1 ABCA7 KANSL2 LRFN4 ARMC1 WRN RBMX MTRF1L FDFT1 SKA2 ETFB AFF1 OLA1 HTT-AS MTMR9 UBTD2 TP53 NOL7
UBE2F ATXN2 ASB3 SERPINB9 KCNMB3 ETS2 VBP1 MRPL2 DROSHA MOSPD3 CMKLR1 KCTD15 RNF141 CA14 TMEM233 HCG18 RTKN SRSF3 PHC3 CITED4 SLX1A LOC644172 ATP5MF ACTMAP RPL4
EIF5 C5orf24 HSP90AA1 CCNB2 ARV1 KPTN SART1 SOHLH2 MBNL1 GYPC SAP130 GTF2H3 SLC9B1 USP49 RAD1 MIR3684 WDTC1 LAMTOR2 MAPKAPK3 CSAD FAM8A1 PLEKHA8P1 NCAPD3 TEKT4P2 IQGAP2
RREB1 MARF1 RFESD POGZ NR1H2 CRAT NDUFS4 TIA1 TAF1 SNHG8 LOC100507557 INTS12 PBRM1 EDC4 TAF6L EFHC2 ATG4C IQCH PPP2R5B PRP4K HERPUD1 GLG1 TMEM273 PSMB5 FBXW7
CDK10 DNAJB11 PPIP5K1 YY1AP1 CEP57 ZDHHC7 NDUFB1 TAF1D MAP3K8 SOAT1 XKR9 SMN2 MTFR2 LLPH LNPK PAN3 SLC25A5 TAOK1 TARS3 PTMS TMEM9 GTF3C5 SPI1 SIPA1 MIR4523
CFAP410 RRN3P3 TFR2 PGAP2 STARD7 TSSK6 PTEN TTC14 SGF29 NBR2 PKDCC MIR4472-2 RPAP2 TMEM59 H2BC17 SSR4P1 DNAJA1 MTSS2 PRMT2 ETF1 RAB30 COA7 HDDC2 TNFRSF1A BEST1
TRIB1 PHPT1 CREBL2 IFT70B RAB1A LRP10 ST3GAL2 NRF1 COMMD3-BMI1 CENPT PMPCB ZWILCH POLD1 RABGGTB SNAP29 PIK3CA EIF4E2 TXNDC12 CALM1 GGNBP2 POLR3G THADA AP1M1 PABIR3 SNORA21
C11orf58 USP9X ARIH1 CYTOR SLX9 MRPS31 C6orf52 MIR4469 RAC2 RCOR1 TIMM10 CDK11B ZKSCAN2 TAS1R1 BLOC1S6 MIR4666A DIAPH3 REEP6 KIF20A PARD6A DPH5 SNORD49A LOC220729 YARS1 GPALPP1
ACTN1 ICE2 RXYLT1 TTC17 RBIS PSMD9 CUL2 LRSAM1 PDK1 CCNG1 H2AZ1 SPTY2D1 SIL1 MIR4426 PIH1D1 TEN1-CDK3 ZC3H4 ABCB6 OVCA2 PPP2R2A MIR4781 FANCD2 SLC33A1 PAICS PCNT
TBCC IMPDH2 SPAG5 CCNL1 TNFAIP3 SEPT5-GP1BB XPC RHAG CLEC11A SHF PMS2 DMBX1 CUTC PNN TMEM69 SLC30A1 KCTD9 NKIRAS1 MIR3190 HEATR5B SUPT4H1 EBAG9 SPMIP8 TRIM4 RNGTT
SF3A3 TOMM7 FAM20B MAN2A2 ACIN1 JAGN1 COX5A INHA GAN KIR2DL3 TARBP2 MBTPS2 ASIC4 CCDC146 LTAP1 IMMP2L VAMP3 HMGCR TMEM41A COA1 SMU1 TUBGCP5 LOC100507346 H2AC15 LOC389247
SLX4IP MKRN1 CEP170 IRF2BPL TMEM68 MEPCE FEM1B ALDOC SNORD55 MDH1 METTL25B LUC7L3 EIPR1 STXBP5 MRPL30 DARS1 LRIG2 MST1P2 FKBP8 PHB2 FAM133B FUNDC2 ZNF670-ZNF695 SNORD99 WDR31
RAP2B GTF2A2 LOC100288069 DYNLT2B ZBTB41 PIGG PPIL2 GLMN KLHL6 SLC66A1 TCP11L2 MRPL20 EEF2K CCT7 SPRY4 NIF3L1 ZC3HC1 COPS5 PPM1B SLC35B1 BMP2K NIT1 TMEM50B SNU13 EMC6
TBC1D7 LOC100630923 KCTD2 ZBED5 NUFIP2 HECTD3 CARM1 CUL5 MIR3687-1 EIF2AK3 SAGE1 LIN28B LEKR1 MRPS27 SNORA70 ILF2 FBXL19-AS1 COASY TMEM126B ATM ATF5 ZYG11A CHMP2A TOE1 RAP1B
HEMK2 NOL12 PHTF1 RNU6ATAC PILRB CIRBP CERT1 RANBP10 CYSTM1 PCGF1 ARIH2 ANKRD40 FERMT3 TUT1 AURKA GCC2 POLG ZNF322 PI4KA AKAP1 INAFM1 NDUFA2 C2orf66 PLK3 EEF1AKMT2
TSPAN4 ATF7IP2 HBG1 KIR3DL3 ZBTB35 NOP53 LOC100289561 AKAP8L ZNF385A GEMIN7 TMEM230 ZCCHC9 MAP3K4 VIRMA NUP153 EED CYP20A1 ADNP PPP1R35 MRRF IPCEF1 HNRNPU VAMP4 VPS45 ERCC6L2-AS1
ZBTB5 SETD1B JPX TENT4A PEX16 TOMM34 CENPQ RPS19BP1 TIMM29 ZNF510 DBP CYB5D1 EID1 ATP2A2 SNHG1 WASF2 WDR75 TOX4 EIF3K GINS4 SSR3 LARS2 PRMT5 BSDC1 RPTOR
ST7 PDSS1 MORC3 FIRRM ZNF107 GATC PPP1R14A SCO2 TRIM33 RNF138 SLC38A2 WSB2 PRIM1 NXPH3 MIR425 PXT1 HDAC4 FAM149B1 AQR SENP7 SNRPA LUC7L CLOCK ZNF778 UBAC2
TSPAN17 RAB9A ZNF366 ARNT VPS28 CEP162 MUL1 CIRBP-AS1 ELP1 SNORD2 RANBP1 BPHL YIF1A BROX CD33 MCL1 IRX5 HMX3 H3C4 HMBS COMT GPSM2 SLC41A1 ZNF280C FBXO38
ZNF566 HSPA9 TIMM13 ADAM9 ASCC3 DUSP28 NOP56 TMPO ZCWPW1 GTF2H2C_2 HNRNPA1L2 TRIAP1 GFI1B GPN3 CLK4 MCM4 WDR43 MICU2 MIR1470 SENP1 HMCES BUD13 H4C9 LDHA MRTO4
SP8 GOT2 IFT122 H2AC25 MINK1 AFMID IVNS1ABP OSR2 HECTD1 UBA2 ERLEC1 DARS2 NUF2 HNRNPA1 GEMIN8 SGO1 CCDC159 FAM27B SNAR-A13 FAM86C1P DCAF8 MIF4GD ARPC4 DGCR6 LOC100505795
BBS4 KIAA1143 TEN1 ZNF79 MED1 ILF3 TAF11 MBLAC2 LOC100131691 ZNF320 ZNF100 F2RL3 ZNF669 USP34 TMEM186 NARS2 SNHG15 REPIN1 PDE4C FOXO4 CAPNS1 HELQ CYREN CSTF3 WASHC4
ARPP19 SNORD96A DMTF1 HUS1 BLTP3A HTATIP2 MRPL58 SMG1 GORASP2 RAD51AP2 PPFIA3 TSGA10 SPRED2 HSPA1L SLTM TMX4 FLJ42351 MID1IP1 MRPL45 AP2A1 TIMM23 RPL15 PDHX SNHG11 ACSL3
RIOK1 DUSP21 DTL LUC7L2 OAZ1 POLDIP2 SBDS C18ORF21 SNORA24 CCT8 STAU2 RAPGEF6 MIR22HG CISD1 GOSR1 GGPS1 ZNF221 CWC15 RBBP5 THOC3 FTL SNORA3A SMIM29 LOC100506990 ACTN4
DHRS7B FLT3LG FASN RPL30 MIR18A LNPEP FKBPL SMARCC1 DDX39A SUPT7L UTP3 SPINK4 MFN2 USP1 SNORD45C ST6GALNAC1 SRP14 SLC38A8 HMG20A RPL22L1 KBTBD2 TERC SEPTIN1 VDAC2 DCAKD
ZFC3H1 GABPB1 TMEM63A UBE2S VTRNA1-1 LOC81691 C1GALT1 HACD1 LRRC41 TFE3 HNRNPH1 LINC00471 CHTOP TP53BP2 TAB1 SPATC1L MIR1265 KHDC4 MIR4784 CARD9 ERV3-1 EMSY MRFAP1 CBX5 OGDH
ZNF596 LOC100287042 NFAT5 NOTCH2NLA FAM76B MTBP DTX2 CTNNAL1 LZTFL1 CAMKMT DCAF6 C11orf24 DCUN1D5 RMDN1 BTBD10 KRT77 LOC154761 ACTR1B H2BC13 NAPEPLD TCF25 TAF12 RPL41 SETD5 MBD5
PJA2 DYNLT4 TMCO1 MOCS3 ATP6V0E1 PIGU MAD2L1 TMEM187 C1orf50 PPIA YIPF6 ACTR2 ZNF428 CDCA2 TMEM222 WIZ MIR4647 AFG2B C1orf174 ACADM MIR4651 NKAPP1 SCARNA2 SEC16A PRMT9
SF3A2 ASB16-AS1 TMEM191B SPTA1 BLM PRKRIP1 MED22 RFX1 VPS29 KIF27 NIBAN1 H2BC7 AUNIP ANKRD13C MIR148B SZRD1 TRMO UQCC1 IMPA1 CATSPERD MIR3662 FBL NSUN4 CFL1 RBM14
LRP5 WASL KNL1 EXOSC4 ABCD3 HSPA5 G3BP1 NDUFV3 PDAP1 NEK2 RPS26 REV3L OR52A1 BAX FANCA FOSB JARID2 CISD2 KAT6A RAB11A MIIP SINHCAF MYO18B TUFM MIR182
DCTN6 MTHFD2L CCDC12 SNORD50B YWHAG CNOT7 MYSM1 MLEC TBL1X HAGHL SNORA6 XRRA1 FAM131A TIMM10B SGIP1 SNORD81 ERP29 MED18 SAFB DLD EDEM2 RPL36 NFE2L2 RRN3 ATP2C1
H2BC15 TUBB2A CTNNB1 BAD HYCC2 DPM1 STK40 DCAF16 AFG3L2 EPC1 ACTR3C ZC3H15 PCED1B NUTF2 CARHSP1 ZNF425 LOC93622 NENF TVP23B TENT4B FBXO5 KPNA2 H4C4 ERMARD MIR1538
ZNF627 DDX5 WRAP53 TRUB2 E4F1 KIF21A RABEP2 WDR74 RLF MYC ZNF419 ZBED8 RBM34 RPLP2 SPRTN RHOG PRDM10-DT LDLR TMEM205 SRSF7 DHX38 HACL1 ORC5 CAPN1 POLK
GFM1 NMD3 ADGRL1 CEPT1 SPPL2A METTL8 KLHL8 LONRF3 HNRNPUL1 CDC42SE1 RHBDD2 NDUFC2-KCTD14 LINC00467 UBASH3A SLF1 H2AC18 SPAG5-AS1 BRWD1-AS1 TAF5 TLE3 EIF4A1 MARCHF6 LRRFIP2 CCDC138 LIN54
DYNC2I2 VIPR2 MIR4427 GABPB1-IT1 ATP8A2 RRP15 PKM RPL36AL SNORD61 SPEN-AS1 SIRT5 PICALM MST1 MUTYH TFIP11 WASH5P RPL13 BFAR VAPA CIDECP1 DDX39B POLR2C GUF1 CDT1 NEU1
USP15 ST3GAL3 SMC2 ZNF708 TAF4 CANX KLHL24 NOL10 GFOD2 DAP3 ABCE1 TBC1D17 WARS2 NRDC GTF2A1 RSBN1 BAMBI RPGRIP1L CLASRP DERL1 UBXN8 SNORD4B HMGN2 SNAR-A5 TRIB3
LOC100270746 POLR2L MAP3K12 MTERF2 TSLIG3B SEC22B ZNF274 GADD45G CUL1 SNORA68 GPHRA SLC75A1 ODF2 FNTA WBP2 LOC283922 TPD52L2 GDF9 JMJD4 METTL2B ZNF484 MTHFD2 DNAJB9 SAR1A CORO1C
NDUFA6 NAP1L1 RAN PEAK1 MDC1 LMNA TASOR2 MLH1 TCAF1 NME1 CENPH SYNCRIP FAM114A2 DDOST RERE EHBP1L1 FXYD2 NEK9 NRAS SNAR-A2 KAT5 NUDCD2 MAZ ODR4 DCUN1D3
TNRC18 RHD UBB PSMD7 CFLAR-AS1 RAVER1 CDC123 SMC1A DDX11 SLC4A1AP FOXO3 MASTL RBM15 MMP15 ZNF333 BAGE2 SDE2 FAM138A MIR3928 RPL35A DENR DDX28 PLAAT5 UBE2T FAM138B
COLGALT2 DNAJC9 EIF4EBP2 NUCB2 LRTM1 LOC143666 MIR3918 TMEM161B RFC4 COPB1 TMEM183A KLHL21 CHPF2 NSMAF GLRX2 METAP1 PNRC2 PAK1IP1 BHLHE40 CCR4 MTRNR2L2 PTPN2 GANC BKGD PTCD2
SNAI1 MIR200C LSM1 TDRG1 KRTAP10-6 HCFC1R1 SDF2L1 LRRC37A3 CTCF EMC1 KNTC1 HSPA14 SNORD18A LANCL2 SYNGAP1 ZNF207 LIG3 HSPB2 PRC1 TBCE RPF2 MIR4485 DCLRE1B ELL TRIM22
C19orf33 TBP CHM CEP135 LOC388553 PAQR4 BANF1 C15orf61 OSTC COPB2 ATP5IF1 ZNG1B SPC24 BAGE3 EME2 H2BP1 H2BC4 C8orf76 H4C1 MSH4 GADD45GIP1 TBCK BLCAP XPOT LINC00240
AMD1 TAX1BP3 KIRREL2 C2CD2L CAMTA2 SLC25A21 MTFR1 MCRS1 IBA57 ZNF581 GGT7 SRP72 IRF2 SPMIP3 TBCCD1 TXNRD2 BRAP MLLT11 NOSIP ILKAP H2AC20 VPS37A PDCD6IP RPP40 KLHL18
PPP1R12B PBX2 GLB1 MTO1 SLF2 USP22 CELF1 RPL38 HAPSTR1 DTWD1 LINC00526 AICDA MEIG1 NECAP1 THAP6 SLC9A1 NDUFA5 RTEL1-TNFRSF6B SUPT6H APPBP2 MRPL32 IL4I1 NFIL3 MPG ANKRD50
BORCS7 FOXN2 DNAJC30 ZCCHC8 PPAT MUS81 MRPL33 CCDC90B BRI3BP NOP14-AS1 MRPL34 LENG1 TPTEP1 SLC35F5 NUP214 ALAD EXOC2 ZFP91 MYO19 MIR3175 PA2G4 HINT2 ZSCAN12 PUM1 DNAJC9-AS1
CAT AP1AR MAP1LC3B2 KLC4 LDB1 EIF2S3 DPH3 TEX2 STRN3 CYB5D2 RTL8C RER1 RRAS BRD8 TATDN3 USP38 UNC50 ZNF367 NDUFS7 LINC00200 RRP1 LOC100507377 POU3F2 ARHGAP21 PLSCR2
RNF34 GP6 ZNG1A NUP188 RAB4A RPL36A KARS1 VPS41 TPRN ZNF781 LIN37 SGMS1 SNORD22 CCND3 ZNF18 SSH1 SDHAF2 EPB42 NUP133 SMNDC1 MRM1 MTRNR2L1 RNF149 ANKRD12 PPP1R15A

Gene set: CEBPD_K562_hg19_1
